vascular associated smooth muscle cell proliferation
Mus musculus, Gene Ontology annotations

The multiplication or reproduction of vascular smooth muscle cells, resulting in the expansion of a cell population. A vascular smooth muscle cell is a non-striated, elongated, spindle-shaped cell found lining the blood vessels.

Identifier: GO:1990874
Synonyms: vascular smooth muscle cell proliferation; VSMC proliferation
Parent terms: is a smooth muscle cell proliferation
Aspect: biological process
Evidence codes: IDA direct assay; IEA electronic annotation; IMP mutant phenotype; ISO sequence orthology

Genes annotated directly (6):
- Prnp (prion protein): involved in, ISO; IEA
- Poldip2 (polymerase (DNA-directed), delta interacting protein 2): involved in, ISO
- Ddit3 (DNA-damage inducible transcript 3): involved in, IMP (part of response to wounding; part of response to platelet-derived growth factor; part of artery development) PMID:24530784
- Spon2 (spondin 2, extracellular matrix protein): involved in, ISO; IEA
- Mir504 (microRNA 504): acts upstream of or within positive effect, IDA PMID:26941017; IMP PMID:26941017
- Enpp1 (ectonucleotide pyrophosphatase/phosphodiesterase 1): involved in, IMP (part of response to wounding; part of response to platelet-derived growth factor; part of artery development) PMID:24530784
